Organism: Homo sapiens
Source: miEAA, NPInter mature

microRNAs (4):
hsa-miR-154-3p hsa-miR-186-3p hsa-miR-299-3p hsa-miR-487a-3p

microRNA set: SLC4A1AP
